Set: positive regulation of phosphorylation (GO:0042327)
Species: Caenorhabditis elegans
Database: WormEnrichr library Coexpression Predicted GO Biological Process 2018
Set type: genes predicted for the term from their co-expression with genes already linked to it

Genes (171):
sta-2, mca-3, mrp-2, dep-1, acy-1, hlh-11, lin-59, egl-8, dys-1, daf-8, daf-4, kin-36, gpcp-1, sulp-8, pde-4, bar-1, ist-1, cpna-1, unc-68, frm-1, vab-10, unc-79, let-805, uig-1, gbb-1,
unc-104, tom-1, snf-12, bug-1, gtl-1, lat-2, sma-9, clip-1, gap-1, nhl-1, sem-4, camt-1, egl-15, dyc-1, fbl-1, zfh-2, unc-70, plx-2, tub-2, eps-8, dgk-1, twk-8, pde-6, syg-1, kin-2,
tax-6, che-3, unc-103, avr-15, unc-14, olrn-1, F21D12.3, ZC190.4, rbc-1, atgp-1, pdfr-1, fut-8, nlg-1, slo-2, ckr-2, ccch-1, tmc-1, unc-16, dlk-1, saeg-1, cccp-1, prk-1, egl-44, unc-13, aex-3,
jph-1, gcy-28, madf-9, F54D1.6, nhr-3, cst-2, ptp-3, rpm-1, unc-89, unc-53, ace-2, unc-2, sma-6, catp-1, lgc-50, unc-44, nep-2, trak-1, lin-18, mlk-1, abt-2, acy-3, slo-1, vha-5, abts-3,
unc-49, tank-1, mgl-2, epg-5, vhp-1, deb-1, tat-2, exc-7, gon-1, unc-80, cfi-1, tpa-1, ikb-1, hda-4, hif-1, aat-5, unc-43, syx-2, plc-1, unc-36, pry-1, ceh-18, lin-2, pgp-10, sma-10,
zoo-1, mca-2, kgb-1, ncr-1, unc-9, soc-2, egl-10, mrp-1, unc-83, cca-1, C04E12.4, kcc-2, lrk-1, pezo-1, tni-4, nhx-4, itr-1, pat-2, mef-2, par-1, egl-19, apa-2, kin-29, exc-5, let-756,
unc-73, snf-3, unc-22, F43B10.1, dig-1, myo-1, shn-1, catp-7, gon-2, pat-12, gpa-17, gid-2, lin-14, unc-10, unc-82, qui-1, ace-1, frm-3, lfe-2, Y70G10A.3, unc-105
